iModulon: Translation iModulon
Species: Acinetobacter baumannii AB5075
Database: iModulonDB, dataset precise139
Function: Translational machinery
Category: Functional
Method: independent component analysis of an RNA expression compendium
Expression variance explained: 6.05%

Member genes:
- trmD (ABUW_0322): tRNA (guanine-N1)-methyltransferase [Translation, ribosomal structure and biogenesis]
- rplS (ABUW_0323): ribosomal protein L19 [Translation, ribosomal structure and biogenesis]
- rpsJ (ABUW_0405): ribosomal protein S10 [Translation, ribosomal structure and biogenesis]
- rplC (ABUW_0406): ribosomal protein L3 [Translation, ribosomal structure and biogenesis]
- rplD (ABUW_0407): ribosomal protein L4/L1e [Translation, ribosomal structure and biogenesis]
- rplW (ABUW_0408): ribosomal protein L23 [Translation, ribosomal structure and biogenesis]
- rplB (ABUW_0409): ribosomal protein L2 [Translation, ribosomal structure and biogenesis]
- rpsS (ABUW_0410): ribosomal protein S19 [Translation, ribosomal structure and biogenesis]
- rplV (ABUW_0411): ribosomal protein L22 [Translation, ribosomal structure and biogenesis]
- rpsC (ABUW_0412): ribosomal protein S3 [Translation, ribosomal structure and biogenesis]
- rplP (ABUW_0413): ribosomal protein L16 [Translation, ribosomal structure and biogenesis]
- rpmC (ABUW_0414): ribosomal protein L29 [Translation, ribosomal structure and biogenesis]
- rpsQ (ABUW_0415): ribosomal protein S17 [Translation, ribosomal structure and biogenesis]
- rplX (ABUW_0417): ribosomal protein L24 [Translation, ribosomal structure and biogenesis]
- rplE (ABUW_0418): ribosomal protein L5 [Translation, ribosomal structure and biogenesis]
- rpsN (ABUW_0419): ribosomal protein S14 [Translation, ribosomal structure and biogenesis]
- rpsH (ABUW_0420): ribosomal protein S8 [Translation, ribosomal structure and biogenesis]
- rplF (ABUW_0421): ribosomal protein L6 [Translation, ribosomal structure and biogenesis]
- rplR (ABUW_0422): ribosomal protein L18 [Translation, ribosomal structure and biogenesis]
- rpsE (ABUW_0423): ribosomal protein S5 [Translation, ribosomal structure and biogenesis]
- rpmD (ABUW_0424): ribosomal protein L30 [Translation, ribosomal structure and biogenesis]
- rplO (ABUW_0425): ribosomal protein L15 [Translation, ribosomal structure and biogenesis]
- secY (ABUW_0426): preprotein translocase, SecY subunit [Intracellular trafficking, secretion, and vesicular transport]
- rpsM (ABUW_0428): ribosomal protein S13 [Translation, ribosomal structure and biogenesis]
- rpsK (ABUW_0429): ribosomal protein S11 [Translation, ribosomal structure and biogenesis]
- rpsD (ABUW_0430): ribosomal protein S4 [Translation, ribosomal structure and biogenesis]
- rpoA (ABUW_0431): DNA-directed RNA polymerase, alpha subunit [Transcription]
- rplQ (ABUW_0432): ribosomal protein L17 [Translation, ribosomal structure and biogenesis]
- ABUW_0779: hypothetical protein
- rpsB (ABUW_1235): ribosomal protein S2 [Translation, ribosomal structure and biogenesis]
- rplI (ABUW_1546): ribosomal protein L9 [Translation, ribosomal structure and biogenesis]
- rpsR (ABUW_1547): ribosomal protein S18 [Translation, ribosomal structure and biogenesis]
- rpsF (ABUW_1548): ribosomal protein S6 [Translation, ribosomal structure and biogenesis]
- fusA (ABUW_3061): translation elongation factor G [Translation, ribosomal structure and biogenesis]
- rplT (ABUW_3284): ribosomal protein L20 [Translation, ribosomal structure and biogenesis]
- rpmI (ABUW_3285): ribosomal protein L35 [Translation, ribosomal structure and biogenesis]
- rplL (ABUW_3591): ribosomal protein L7/L12 [Translation, ribosomal structure and biogenesis]
- rplJ (ABUW_3592): ribosomal protein L10 [Translation, ribosomal structure and biogenesis]
- rplA (ABUW_3593): ribosomal protein L1 [Translation, ribosomal structure and biogenesis]
- rplK (ABUW_3594): ribosomal protein L11 [Translation, ribosomal structure and biogenesis]
- atpC (ABUW_3731): ATP synthase F1, epsilon subunit [Energy production and conversion]
- atpG (ABUW_3733): ATP synthase F1, gamma subunit AtpG [Energy production and conversion]
- atpH (ABUW_3735): ATP synthase F1, delta subunit [Energy production and conversion]
